daunorubicin
Homo sapiens, DrugCentral

Targets (6):
- ABCB1 (ATP binding cassette subfamily B member 1): transporter
- ABCC1 (ATP binding cassette subfamily C member 1 (ABCC1 blood group)): transporter
- MMP2 (matrix metallopeptidase 2): pIC50 5.72; enzyme
- ABCG2 (ATP binding cassette subfamily G member 2 (JR blood group)): transporter
- TOP2A (DNA topoisomerase II alpha): inhibitor; mechanism of action; enzyme
- ABCC6 (ATP binding cassette subfamily C member 6): transporter
